Disease: amyotrophic lateral sclerosis type 20
Species: Homo sapiens
Database: Alliance of Genome Resources disease annotations
Description: An amyotrophic lateral sclerosis with juvenile onset that has material basis in mutation in the HNRNPA1 gene on chromosome 12.
Identifier: DOID:0060211
Synonyms: ALS20; amyotrophic lateral sclerosis 20
Parent terms: is a amyotrophic lateral sclerosis
Evidence codes: IAGP association of genotype and phenotype; IEA electronic annotation

Associated genes (3):
- HNRNPA1 (heterogeneous nuclear ribonucleoprotein A1): implicated, IAGP
- MSI1 (musashi RNA binding protein 1): implicated via orthology, IEA based on HRP1 (Sce)
- MSI2 (musashi RNA binding protein 2): implicated via orthology, IEA based on HRP1 (Sce)
